Organism: Mus musculus
Source: miEAA, GO Annotations indirect mature

microRNAs (23):
- mmu-miR-297b-3p
- mmu-miR-669f-3p
- mmu-miR-466f-3p
- mmu-miR-466n-3p
- mmu-miR-376c-3p
- mmu-miR-136-5p
- mmu-miR-466q
- mmu-miR-329-3p
- mmu-miR-467g
- mmu-miR-466e-3p
- mmu-miR-466a-3p
- mmu-miR-467f
- mmu-miR-7b-5p
- mmu-miR-362-3p
- mmu-miR-669c-3p
- mmu-miR-1958
- mmu-miR-34b-5p
- mmu-miR-669m-3p
- mmu-miR-323-3p
- mmu-miR-30c-5p
- mmu-miR-223-3p
- mmu-miR-466d-3p
- mmu-miR-30a-5p

microRNA set: serotonergic neuron axon guidance (GO:0036515)
